AT2G40620 (part 2 of 2)
Arabidopsis thaliana, AGRIS AtRegNet

DAP-seq targets, PMID 27203113, continued:
AT4G19610, AT4G19620, AT4G19670, AT4G20250, AT4G20350, AT4G20880, AT4G21065, AT4G21323, AT4G21420, AT4G21705, AT4G21820, AT4G21910, AT4G22214, AT4G22350, AT4G22490, AT4G22592, AT4G22785, AT4G22860, AT4G22960, AT4G23000, AT4G23040, AT4G23440, AT4G23460, AT4G23635, AT4G23720,
AT4G24050, AT4G24100, AT4G24265, AT4G24290, AT4G24300, AT4G24590, AT4G24840, AT4G24860, AT4G24880, AT4G25090, AT4G25330, AT4G25370, AT4G25660, AT4G25830, AT4G25930, AT4G26020, AT4G26210, AT4G26290, AT4G26385, AT4G26488, AT4G27340, AT4G27585, AT4G27620, AT4G27850, AT4G27930,
AT4G28010, AT4G28070, AT4G28080, AT4G28085, AT4G28088, AT4G28100, AT4G28260, AT4G28450, AT4G28460, AT4G28570, AT4G28770, AT4G28890, AT4G29260, AT4G29310, AT4G29390, AT4G29400, AT4G29415, AT4G29450, AT4G29780, AT4G30030, AT4G30150, AT4G30330, AT4G30390, AT4G30400, AT4G30450,
AT4G30670, AT4G30680, AT4G30750, AT4G30975, AT4G31000, AT4G31180, AT4G31230, AT4G31320, AT4G31351, AT4G31408, AT4G31410, AT4G31420, AT4G31430, AT4G31570, AT4G31790, AT4G31880, AT4G31930, AT4G31960, AT4G32020, AT4G32080, AT4G32090, AT4G32120, AT4G32230, AT4G32295, AT4G32640,
AT4G32790, AT4G32800, AT4G32915, AT4G32960, AT4G32970, AT4G33080, AT4G33180, AT4G33390, AT4G33420, AT4G33620, AT4G33770, AT4G33870, AT4G33985, AT4G34419, AT4G34480, AT4G35070, AT4G35160, AT4G35360, AT4G35510, AT4G35725, AT4G36080, AT4G36105, AT4G36180, AT4G36590, AT4G36860,
AT4G37110, AT4G37240, AT4G37895, AT4G38080, AT4G38100, AT4G38215, AT4G38225, AT4G38290, AT4G38340, AT4G38401, AT4G38495, AT4G38540, AT4G38690, AT4G38700, AT4G38810, AT4G38930, AT4G39040, AT4G39050, AT4G39130, AT4G39360, AT4G39420, AT4G39870, AT4G39900, AT5G01010, AT5G01175,
AT5G01200, AT5G01250, AT5G01380, AT5G01460, AT5G01480, AT5G01660, AT5G01734, AT5G01750, AT5G01760, AT5G01890, AT5G01940, AT5G01950, AT5G02220, AT5G02530, AT5G02660, AT5G02710, AT5G02760, AT5G02890, AT5G02910, AT5G03250, AT5G03360, AT5G03370, AT5G03380, AT5G03420, AT5G03660,
AT5G03795, AT5G03900, AT5G04060, AT5G04070, AT5G04080, AT5G04235, AT5G04267, AT5G04780, AT5G04810, AT5G04840, AT5G04960, AT5G04970, AT5G05090, AT5G05520, AT5G05570, AT5G06120, AT5G06125, AT5G06270, AT5G06350, AT5G06520, AT5G06560, AT5G07380, AT5G07430, AT5G07620, AT5G07640,
AT5G07675, AT5G07980, AT5G08250, AT5G08300, AT5G09370, AT5G09670, AT5G09672, AT5G09890, AT5G10010, AT5G10235, AT5G10340, AT5G10460, AT5G10504, AT5G10540, AT5G11010, AT5G11027, AT5G11070, AT5G11350, AT5G11400, AT5G11460, AT5G11500, AT5G11940, AT5G11960, AT5G12043, AT5G12340,
AT5G12410, AT5G12420, AT5G12880, AT5G12930, AT5G13030, AT5G13500, AT5G13655, AT5G13660, AT5G13900, AT5G13950, AT5G13970, AT5G14030, AT5G14210, AT5G14230, AT5G14330, AT5G14480, AT5G14530, AT5G14580, AT5G14610, AT5G14700, AT5G14820, AT5G14840, AT5G14880, AT5G14940, AT5G15360,
AT5G15420, AT5G15510, AT5G15620, AT5G15810, AT5G16070, AT5G16090, AT5G16200, AT5G16210, AT5G16280, AT5G16567, AT5G16720, AT5G17010, AT5G17110, AT5G17280, AT5G17340, AT5G17440, AT5G17820, AT5G18220, AT5G18370, AT5G18407, AT5G18420, AT5G18450, AT5G18500, AT5G18755, AT5G19090,
AT5G19120, AT5G19170, AT5G19257, AT5G19300, AT5G19340, AT5G19500, AT5G19670, AT5G19760, AT5G19810, AT5G20080, AT5G20170, AT5G20600, AT5G20660, AT5G20840, AT5G21100, AT5G21105, AT5G21222, AT5G21378, AT5G21910, AT5G22100, AT5G22170, AT5G22390, AT5G22490, AT5G22550, AT5G22600,
AT5G22780, AT5G22820, AT5G22990, AT5G23180, AT5G23250, AT5G23330, AT5G23390, AT5G23400, AT5G23430, AT5G23460, AT5G23575, AT5G23610, AT5G23830, AT5G23840, AT5G23870, AT5G23890, AT5G24050, AT5G24170, AT5G24210, AT5G24240, AT5G24352, AT5G24570, AT5G24610, AT5G24690, AT5G24735,
AT5G24740, AT5G24760, AT5G25240, AT5G25260, AT5G25280, AT5G25360, AT5G25422, AT5G25500, AT5G25920, AT5G26010, AT5G26015, AT5G26114, AT5G26731, AT5G26760, AT5G26830, AT5G26848, AT5G27010, AT5G27020, AT5G27037, AT5G27330, AT5G27810, AT5G27870, AT5G27900, AT5G27920, AT5G27930,
AT5G27970, AT5G27980, AT5G28145, AT5G28170, AT5G28253, AT5G28410, AT5G28450, AT5G28470, AT5G28523, AT5G28524, AT5G28545, AT5G28740, AT5G28820, AT5G28940, AT5G29562, AT5G30942, AT5G31804, AT5G32450, AT5G33250, AT5G33280, AT5G33350, AT5G33421, AT5G33806, AT5G34833, AT5G34859,
AT5G34965, AT5G35066, AT5G35069, AT5G35070, AT5G35090, AT5G35200, AT5G35375, AT5G35430, AT5G35580, AT5G35730, AT5G35740, AT5G35860, AT5G35930, AT5G35965, AT5G35970, AT5G35995, AT5G36160, AT5G36230, AT5G36280, AT5G37010, AT5G37130, AT5G37230, AT5G37350, AT5G37450, AT5G37475,
AT5G37520, AT5G37550, AT5G37795, AT5G37890, AT5G37960, AT5G38240, AT5G38580, AT5G39995, AT5G40340, AT5G40450, AT5G40620, AT5G40670, AT5G40790, AT5G40880, AT5G40920, AT5G40970, AT5G41130, AT5G41180, AT5G41580, AT5G41612, AT5G41630, AT5G41710, AT5G41760, AT5G41761, AT5G41800,
AT5G41840, AT5G41860, AT5G42203, AT5G42232, AT5G42360, AT5G42370, AT5G42620, AT5G42635, AT5G42700, AT5G43030, AT5G43035, AT5G43040, AT5G43450, AT5G43535, AT5G43560, AT5G44020, AT5G44080, AT5G44090, AT5G44255, AT5G44310, AT5G44380, AT5G44562, AT5G44565, AT5G44568, AT5G44582,
AT5G44770, AT5G44850, AT5G44950, AT5G45060, AT5G45210, AT5G45220, AT5G45275, AT5G45320, AT5G45350, AT5G45428, AT5G45440, AT5G45475, AT5G45480, AT5G45500, AT5G45510, AT5G45560, AT5G45775, AT5G46013, AT5G46040, AT5G46325, AT5G46417, AT5G46730, AT5G46890, AT5G46910, AT5G47020,
AT5G47030, AT5G47180, AT5G47460, AT5G47480, AT5G47490, AT5G47550, AT5G47590, AT5G47635, AT5G47830, AT5G47900, AT5G47950, AT5G48350, AT5G48370, AT5G48490, AT5G48570, AT5G48650, AT5G48660, AT5G48740, AT5G48770, AT5G48970, AT5G49110, AT5G49120, AT5G49138, AT5G49170, AT5G49180,
AT5G49210, AT5G49301, AT5G49430, AT5G49900, AT5G49990, AT5G50070, AT5G50115, AT5G50140, AT5G50290, AT5G50315, AT5G50335, AT5G50340, AT5G50940, AT5G51000, AT5G51190, AT5G51340, AT5G51420, AT5G51560, AT5G51580, AT5G51670, AT5G51680, AT5G51790, AT5G51795, AT5G51900, AT5G52280,
AT5G52500, AT5G52882, AT5G53010, AT5G53090, AT5G53486, AT5G53900, AT5G53940, AT5G54030, AT5G54050, AT5G54200, AT5G54450, AT5G54569, AT5G54760, AT5G54860, AT5G55070, AT5G55180, AT5G55530, AT5G55600, AT5G55650, AT5G55770, AT5G55840, AT5G55893, AT5G56100, AT5G56120, AT5G56140,
AT5G56325, AT5G56380, AT5G56452, AT5G56460, AT5G56710, AT5G56880, AT5G56980, AT5G57060, AT5G57100, AT5G57340, AT5G57345, AT5G57480, AT5G57580, AT5G57610, AT5G57710, AT5G57720, AT5G57970, AT5G58110, AT5G58160, AT5G58200, AT5G58210, AT5G58340, AT5G58370, AT5G58400, AT5G58410,
AT5G58412, AT5G58510, AT5G58530, AT5G58620, AT5G58660, AT5G58720, AT5G58750, AT5G58920, AT5G59616, AT5G60150, AT5G60160, AT5G60280, AT5G60310, AT5G60680, AT5G60700, AT5G61120, AT5G61140, AT5G61200, AT5G61228, AT5G61530, AT5G61660, AT5G61910, AT5G61940, AT5G61997, AT5G62420,
AT5G62623, AT5G62950, AT5G63100, AT5G63200, AT5G63270, AT5G63370, AT5G63410, AT5G63550, AT5G63640, AT5G63930, AT5G63940, AT5G63941, AT5G64110, AT5G64120, AT5G64230, AT5G64395, AT5G64550, AT5G64552, AT5G64650, AT5G64735, AT5G64910, AT5G65100, AT5G65220, AT5G65300, AT5G65380,
AT5G65470, AT5G65590, AT5G65740, AT5G65900, AT5G65950, AT5G65990, AT5G66000, AT5G66052, AT5G66240, AT5G66420, AT5G66440, AT5G66550, AT5G66580, AT5G66675, AT5G66770, AT5G66800, AT5G67120, AT5G67290, AT5G67430, AT5G67455, ATAF2, ATB' BETA, ATB' GAMMA, ATBCAT-5, ATBFRUCT1,
AtCDC48B, ATCOAE, ATCS, ATERDJ2B, ATERDJ3A, ATFP8, ATG13, ATG18B, ATGRIP, ATIM, AtIPCS3, ATJ1, ATK2, ATKRS-1, ATLIG4, ATM, ATM2, ATMAP4K ALPHA1, ATMRK1, ATN, ATPMEPCRD, ATPUP20, ATR, ATR1, ATR2,
ATS1, AtS40-3, ATSDI1, AtSPO22, ATSPS4F, ATSUV3, ATSYTF, ATTPPA, ATU2AF35A, ATX2, AUF1, AUG3, AUL1, AUR1, AVA-P4, AVP1, AZI1, B ALPHA, B73, BAG2, BAG3, BAM2, BAP1, BAT5, BBX32,
BCA3, BCA4, BCCP2, BEE1, BET10, BGAL8, BGAL9, BGLU16, BG_PPAP, bHLH071, BIG, BIM1, BIO1, BLH1, BME3, BMY2, BMY3, BON1, BON3, BOP1, BOP2, BOR1, BPA1, BRC1, BRCC36A,
BRG3, BRIZ1, BRK1, BRM, BRS1, BSK3, BSK8, BSL1, BT4, BTR1L, BTS, BXL1, BXL2, bZIP16, BZIP34, BZIP53, BZIP61, BZIP9, c-NAD-MDH2, C2, CAB1, CAB3, CAC2, CALS1, CAM8,
Cand1, CAND1, Cand2, Cand7, CARAB-AK-LYS, CASP, CAT1, CAT2, CAT3, CAT9, CAX11, CAX3, CAX5, CB5-E, CBF2, CBL, CBL10, CBSX3, CBSX5, CCS52A2, CCT, CDC27a, CDEF1, CDF1, CDF2,
CDPK1, CDPK6, CDS2, CDT1B, CENP-C, CEP3, CER1, CESA1, CESA5, CEV1, CFM3B, CH1, CHAT, CHR11, CHR38, CHR5, CHX10, CHX12, cICDH, CID10, CID3, CID4, CIL, CIP1, CIP7,
CIPK1, CIPK12, CIPK21, CIPK23, CKA2, CKB3, CKB4, CKL2, CKX2, CLASP, CLC-A, CLE17, CLE27, CLE40, CLH1, CLH2, CLPC1, CLPP5, CLS, CLV3, CML11, CMT1, CMT3, CNGC13, COBL11,
COBL6, COBL7, COBL8, COL3, COL9, COR413-PM1, COR413-PM2, COR47, COV1, CPK18, CPK22, CPK26, CPK32, CPK5, CPL1, CPN20, CPSF73-I, CRB, CRCK2, CRF1, CRF10, CRF2, CRF3, CRF4, CRK10,
CRK14, CRK5, CRK8, CRR2, CSD1, CSLA14, CSLC04, CSLC6, CSLE1, CSN6A, CSY1, CSY2, CUC1, CW9, CXE18, CYCB2;3, CYCB2;4, CYCD5;1, CYCJ18, CYCP1;1, CYCP3;2, CYCP4;1, CYCT1;2, CYP702A2, CYP705A13,
CYP705A19, CYP705A2, CYP705A28, CYP705A32, CYP706A5, CYP706A6, CYP708A2, CYP710A4, CYP714A1, CYP71B27, CYP735A2, CYP76C6, CYP77A5P, CYP78A7, CYP81K2, CYP84A4, CYP86A4, CYP86A7, CYP86A8, CYP87A2, CYP96A15, CYP97A3, CYS2, D27, D6PKL1,
D6PKL2, DAD1, DAD2, DAL1, DAW1, DCAF1, DCL4, DCP5, DDB1A, DDB1B, DDB2, DEG6, DEG7, DEK1, DET2, DEX1, DFL1, DGD1, DGK6, DHAR3, DI21, DIM1A, DJ1B, DJ1F, DME,
DMR6, DMT2, DND1, DOF1, DOF2.4, DOGT1, DPE1, DR4, DREB26, DRG1, DRT100, DTX35, DUO1, DUO3, DWF1, DWF5, DXPS1, E1 ALPHA, EBS5, ECA3, ECI1, ECP63, ECT3, EDA10, EDA16,
EDA6, EDL1, EDS5, EER4, EFS, EICBP.B, EIF2 GAMMA, EIF3A, EIF3C, EIF4G, EIR1, ELF6, ELP, emb1067, EMB1135, EMB1144, EMB1241, EMB1270, emb1381, EMB1467, EMB1674, EMB2016, emb2410, EMB25, emb2731,
emb2734, EMB2753, EMB2754, EMB2756, EMB2763, EMB2765, EMB2768, EMB2773, EMB3103, EMB3136, EMB3142, EMB975, EME1B, EMF1, EMF2, EML3, EMS1, ENOC, ENODL1, ENODL9, ENP, EOL2, ERA1, ERD6, ERF-1,
ERF1-2, ERF11, ERF12, ERMO2, ERO2, ERS1, ERS2, ESC, ESE1, ESP, ESP4, ESR1, ETP1, EX1, EXGT-A3, EXL2, EXL3, EXL4, EXL5, EXL7, EXLA1, EXO, EXO70A1, EXO70D1, EXO70E2,
EXO70H1, EXPA12, EXPA5, EYE, F8H, FAF4, FAH1, FAO3, FAP2, FAR4, FAR5, FAR8, FBA8, FBX2, FED A, FEI1, FER, FER2, FER3, FES1, Fh5, FIO1, FKBP13, FLA13, FLA5,
FLA9, FLS6, FMA, FNR1, FOLK, FP3, FPA, FRS11, FRS3, FRS8, FRS9, FT, FTM1, FTSH1, ftsh3, ftsh4, ftsh9, FTSZ2-1, FUM1, FUS5, FUS9, FYPP1, FYPP3, G3Pp5, G6PD1,
GA20OX3, GA2OX4, GA2OX6, GAD5, GAE6, GAMMA CAL1, GAMMA-H2AX, GAMMA-TIP, GAPCP-2, GASA1, GASA6, GATA1, GATA13, GATA2, GATA4, GATL10, GATL3, GATL4, GATL6, GAUT13, GBF1, GBF2, GBF3, GCN2, GCP1,
GCS1, GCT, GDI1, GDU1, GGH3, GGT2, GH9C3, GIF2, GILP, GIS2, GLK2, GLP5, GLR3.5, GLT1, GMI1, GN, GOS11, GPAT6, GPS1, GPX2, GPX5, GR-RBP6, GR1, GRF7, GRF8,
GRP23, GRP3S, GRV2, GSL04, GSL05, GSL10, GSL11, GSL12, GSTF7, GSTT3, GTB1, GTE2, GTE7, GTG2, GTL1, GXM3, GXMT1, GYRB1, HAC1, HAC4, HAF2, HAOX1, HAT14, HAT3.1, HB-1,
HB2, HB25, HB31, HB33, HB40, HBT, HCA2, HCAR, HCF101, HCF107, HCF136, HCF243, HD1, HDA05, HDA08, HDA15, HDG1, HDG8, HDG9, HEC3, HEMD, HEME1, HERK2, HESO1, HEXO1,
HIPP27, HIT1, HK2, HKL3, HLS1, HMA2, HMA5, HMG1, HMGB2, HMGS, HOS1, HPA1, HR4, Hrd1B, HSC70-1, HSFA3, HSFA6B, HSFB2A, HSP17.4, HSP17.6II, HSP18.2, HSP93-III, HTA12, HUB1, HUB2,
HVA22K, IAA15, IAA29, IAA7, IBM1, ICK1, ICME-LIKE2, IDD5, IGMT4, IKU1, ILA, ILP1, IMPA-1, IMPA-2, IMPA-5, IMPA-6, INT3, INT4, IPT1, IQD12, IQD14, iqd33, IRE, IRX14, ISA1,
ITN1, JAL34, JMJ14, KAC1, KAC2, KAPP, KAT2, KCS15, KCS16, KCS19, KCS20, KCS3, KCS5, KCS9, KEA1, KINESIN-12B, KING1, KLCR2, KLCR3, KNAT3, KNAT6, KP1, KT1, KT2, KUP11,
KUP5, LAC17, LAC7, LAC8, LACS9, LAF3, LAP1, LARP1a, LARP6b, LAS1, LAX2, LBA1, LBD15, LCBK1, LCBK2, LCR, LCR15, LCR16, LCR35, LCV1, LDA, LDL2, LDL3, LFY, LGT5,
LGT8, LGT9, LHB1B1, LHCA2, LHCA3, LHCB3, LHY, LINC4, LLG1, LNG2, LOG7, LOG9, LOL2, LON2, LON3, LOX1, LOX3, LOX4, LOX6, LPAT2, LpxK, LRX3, LSH1, LSH10, LSH6,
LSH8, LSU2, LTI30, LTPG2, LUL4, LURE1.2, LURP1, LYK4, LYM1, MAC3B, MAF5, MAP18, MAP3KA, MAP65-1, MAP65-5, MAPKKK15, MAPKKK16, MAPKKK9, MBD4, MBD9, MBR1, MC1, MC3, MC4, MCA1,
MCM10, MCM8, MED8, MEE16, MEE18, MEE20, MEE22, MEE25, MEE31, MEE44, MEE51, MEE53, MEE69, MEF7, MEKK1, MEMB12, MES7, MFP2, MGDC, MGT7, MGT9, MHK, MIR156c, MIR159b, MIR166a,
MIR166b, MIR167a, MIR390a, MIR396b, MIR398b, MIR418, MIR472, MIR822, MIR825, MIR847, MIR850, MIR867, MIRO1, MIRO2, MKK3, MKK6, MKK7, ML1, ML4, MLH1, MLO10, MLO2, MLO8, MLO9, MLP-300B,
MLP168, MLP329, MMT, MOB1-like, MOM, MORF4, MOS14, MOS7, MPK1, MPK10, MPK20, MPL1, MRE11, MRH6, MRN1, MS3, MSH3, MSH4, MSH6, MSH7, MSL5, MSRB6, MT2A, MTHSC70-2, mtLPD1,
MTO3, MUB2, MUG6, MUG7, MUR1, MUR3, MUR4, MVD1, MYB10, MYB102, MYB11, MYB116, MYB121, MYB23, MYB31, MYB3R-4, MYB3R-5, MYB43, MYB62, MYB66, MYB70, MYB73, MYB77, MYB93, MYBR1,
NAC017, NAC047, NAC048, NAC052, NAC061, NAC062, NAC074, NAC076, NAC086, NAC105, NAC3, NADK2, NAK, NANA, NAT7, NAT8, NBR1, NCED4, NCRK, NCS1, NDA1, NDL1, NEF1, NEK1, NEK2,
NET1A, NET1B, NET1D, NET3A, NF-YA10, NF-YA3, NF-YA8, NF-YB2, NF-YC9, NFD6, NFU1, NFU3, NFXL1, NHD1, NHL8, NHX6, NIA1, NIH, NIK1, NIP4;2, NLM1, nMAT1, NOI, nPAP, NPGR2,
NPH3, NPH4, NPSN13, NRPA2, NRPB1, NRPB2, NRPD1A, NRT1.5, NRT1:2, NRT2.2, NRT2.3, NRT2.7, NSH3, NTMC2T2.1, NTMC2T5.2, NUB1, NUDT11, NUDX13, NUP1, NUP155, OASA1, OCT3, OCT4, OFP10, OFP14,
OLEO3, OMR1, OPT1, OPT3, OPT6, OPT7, OPT9, ORP1A, ORP2B, OSB3, OTC, OTP80, OXA1, OXS2, P5CR, PA2, PAA1, PAA2, PAB4, PAB6, PAB8, PAC, PAM68, PANK1, PANK2,
PAO1, PAO3, PAP1, PAP10, PAP16, PAP24, PAP27, PAPS1, PAR1, PARP2, PAT2, PATL1, PATL2, PBA1, PBC1, PBF1, PBS3, PDAT, PDCB1, PDE331, PDE338, PDF1, PDLP2, PDV1, PECT1,
PEPKR2, PERK1, PERK10, PERK12, PERK13, PETE1, PEX11C, PEX11E, PEX14, PEX5, PFA-DSP3, PFD3, PGI1, PGL1, PGSIP1, PGSIP8, PHI-1, PHO2, Phox4, PHR2, PHS1, PHV, PHYC, PHYE, PHYLLO,
PI4K GAMMA 1, PID, PIP1A, PIP2B, PIP2E, PIP5K1, PIP5K6, PIRL2, PIRL4, PIS2, PKDM7D, PKS2, PLA2A, PLDBETA2, PLDDELTA, PLIM2c, PLL4, PLP1, PLP4, PME5, PME61, PMEPCRA, PMSR2, PNG1, POK1,
POK2, POLGAMMA1, POLGAMMA2, POLH, POM1, PP2-A11, PP2-B11, PP2A-1, PP2A-2, PP2C74, PPDK, PPOX, PREP1, PRH75, PRHA, PRMT6, PROPEP2, PRP3, PRP4, PRP40A, PRPS20, PRS, PRT6, PSAF, PSAT,
PSBO1, PSBP-1, PSBP-2, PSK2, PSK3, PSY1R, PTAC2, PTB2, PUB14, PUB26, PUB39, PUB9, PUM1, PUM3, PUP3, PUR2, PWP2, PYL10, PYL11, QQT2, QWRF7, RA-5, RAB18, RAB28, RAB7B,
RAB8C, RABA1f, RABA5E, RABB1a, RABB1C, RABE1e, RABG1, RABG3E, RABH1d, RACK1C_AT, RAD23C, RAD51B, RAD9, RALFL17, RALFL22, RAN1, RAP, RARE1, RAT5, RBL13, RBL6, RBOH F, RBP-DR1, RCD1, RCK,
RCY1, RDR1, RDUF2, RE2, REF4, REF6, REP, RFC1, RFC3, RGD3, RGTB2, RGXT2, RGXT3, RH1, RH8, RHA1, RHD2, RHD6, RHS13, RHS17, RHS6, RIC10, RIK, RIN1, RIN3,
RIP2, RIPK, RLP12, RLP20, RLP37, RLP48, RLP51, RLP7, RLP9, RLT2, ROC7, ROD1, ROP1, ROXY1, RPK1, RPL21C, RPL24, RPN10, RPP13, RPS10B, RPS4, RR20, RR23, RR24, RR5,
RRTF1, RSH2, RSH3, RSL1, RSL4, RST1, RSY3, RTFL18, RTFL19, RTFL5, RTFL8, RTFL9, RTM2, RUG1, RUS6, RWA2, S6K2, SAC3B, SAC3C, SAC9, SAD1, SAD2, SAE2, SAG29, SAMC1,
SAP18, SAR1B, SAR3, SARD1, SAT32, SAUL1, SAY1, SBE2.2, SCI1, SCL14, scpl21, scpl30, scpl33, scpl40, scpl41, SCRL12, SD2-5, SDF2, SDG2, SDH1-1, SDIR1, SDP6, SEC10, SEC15A, SEC6,
SECE1, SEN1, SEOa, SEX1, SFR6, SGP1, SGR2, SHA, SHA1, SHB, SHH1, SHM1, SHM4, SHM6, SHN3, SHOT1, SHP2, SHV2, SHV3, SHW1, SHY2, SIGA, SIZ1, SK10, SK41,
SKB1, SKIP16, sks12, sks14, SKS2, sks4, SKU5, SLOMO, SLP3, SLT1, SLY1, SMB, SMG7, SMT2, SMZ, SNL2, SNL3, SNL5, SOFL1, SP1L5, SPA2, SPI, SPK1, SPL12, SPL8,
SPP, SPP2, SPPL1, SPS1F, SPS3F, SPT, SPT16, SQS2, SR34b, SRC2, SRF1, SRF3, SRS7, SRS8, SRT2, STH, STP1, STT3A, STY1, STY17, STY8, SULTR1;1, SUMO5, SUT2, SUVR1,
SVL5, SVR7, SWEET10, SWEETIE, SYN2, SYN4, SYP131, SYP52, SYP71, SYTB, TAAC, TAF2, TAF4, TAF4B, TAFII59, TAG1, TAPX, TBL16, TBL30, TBL35, TBL37, TBL39, TBL8, TCH2, TCP-1,
TCP11, TCP12, TCP16, TCP2, TCP5, TCP8, TCX2, TED4, TET9, THE1, THH1, THI2.1, THO2, Tic22-III, TIF3C2, TIL, TIL1, TIL2, TIM17-3, TIM44-2, TIP1, TK1b, TKL, TLL1, TMK1,
TMT3, TOC64-III, TOM2A, TOM3, TOP1BETA, TOP3A, TOZ, TPC1, TPD1, TPL, TPP2, TPPG, TPPI, TPR1, TPR2, TPR3, TPS7, TPS8, TPX1, TRM10, TRM15, TRM20, TRM28, TRN1, TRO,
TSD2, TSK, TSO1, TT7, TTL, TTL2, TTL3, TTL4, TTN1, TUA3, TUB5, TUB7, Tudor1, Tudor2, UBA1, UBC20, UBC22, UBC28, UBC36, UBC6, UBP12, UBP13, UBP4, UBP7, UBQ7,
UCNL, UGD2, UGE1, UGP3, UGT73B4, UGT73C7, UGT75B1, UGT76E12, UGT78D1, ULT1, UMAMIT13, UMAMIT19, UMAMIT22, UMAMIT35, UND, UPI, URE, USP, UTR2, UVH3, UVR8, VAD1, VAMP714, VGD1, VGDH2,
VHA-A, VHA-A2, VHA-A3, VIIIB, VIK, VLN3, VLN4, VLN5, VPS28-1, VPS34, VPS41, VPS45, VPS54, VSP1, WAKL4, WAT1, WES1, WNK3, WOX12, WOX13, WRI1, WRKY11, WRKY34, WRKY35, WRKY40,
WRKY47, WRKY57, WRKY70, XCT, XEG113, XI-I, XIB, XIG, XPL1, XRN4, XTH10, XTH15, XTH16, XTH24, XTH30, XTH4, XTH7, XTH9, XXT4, XYL4, XYP2, YLS5, YSL7, ZAT6, ZFP8,
ZIGA4, ZIP1, ZIP2, ZIP7, ZPR1
